negative regulation of very-low-density lipoprotein particle clearance
Sus scrofa, Gene Ontology annotations

Any process that decreases the rate, frequency or extent of very-low-density lipoprotein particle clearance. Very-low-density lipoprotein particle clearance is the process in which a very-low-density lipoprotein particle is removed from the blood via receptor-mediated endocytosis and its constituent parts degraded.

Identifier: GO:0010916
Synonyms: negative regulation of VLDL clearance; negative regulation of VLDL particle clearance
Parent terms: is a regulation of very-low-density lipoprotein particle clearance; is a negative regulation of lipoprotein particle clearance
Regulates: negatively regulates very-low-density lipoprotein particle clearance
Aspect: biological process
Evidence codes: IBA biological aspect of ancestor; IEA electronic annotation

Genes annotated directly (2):
- APOC3 (apolipoprotein C3): involved in, IBA; IEA
- LRPAP1 (LDL receptor related protein associated protein 1): involved in, IBA; IEA
